Phenotype: absent ilium
Species: Mus musculus
Database: Mouse Genome Informatics, Mammalian Phenotype annotations of single-gene genotypes
Description: absence of the broad, flaring portion of the hip bone, which is distinct at birth, but later fuses with the ischium and the pubis
Identifier: MP:0004688
Parent terms: is a abnormal ilium morphology

Genes whose perturbation gives this phenotype (2):
- Lmx1b (LIM homeobox transcription factor 1 beta): Lmx1b<tm1Rjo>/Lmx1b<tm1Rjo> PMID:9590288
- Pitx1 (paired-like homeodomain transcription factor 1): Pitx1<tm1Jdr>/Pitx1<tm1Jdr> PMID:10101115; Pitx1<tm1Jdr>/Pitx1<tm1Jdr> PMID:12441290
